Round ear
Homo sapiens, Human Phenotype Ontology gene annotations

Identifier: HP:0100830
Parent terms: is a Abnormal pinna morphology

Genes with this phenotype in their diseases (7):
- NALCN (sodium leak channel, non-selective): Sheldon-Hall syndrome (ORPHA:1147, frequent)
- TNNT3 (troponin T3, fast skeletal type): Sheldon-Hall syndrome (ORPHA:1147, frequent)
- CEP57 (centrosomal protein 57): mosaic variegated aneuploidy syndrome 2 (OMIM:614114, 1/1)
- TNNI2 (troponin I2, fast skeletal type): Sheldon-Hall syndrome (ORPHA:1147, frequent)
- MYH3 (myosin heavy chain 3): Sheldon-Hall syndrome (ORPHA:1147, frequent)
- PSMC3 (proteasome 26S subunit, ATPase 3): deafness, cataract, impaired intellectual development, and polyneuropathy (OMIM:619354, 1/3)
- TPM2 (tropomyosin 2): Sheldon-Hall syndrome (ORPHA:1147, frequent)
